# asymmetric synapse

Organism: Danio rerio
Source: Gene Ontology annotations
Aspect: cellular component
Evidence codes: IEA electronic annotation

A type of synapse occurring between an axon and a dendritic spine or dendritic shaft. Asymmetric synapses, the most abundant synapse type in the central nervous system, involve axons that contain predominantly spherical vesicles and contain a thickened postsynaptic density. Most or all synapses of this type are excitatory.

Genes annotated directly (2):
- gsg1l (gsg1 like): located in, IEA
- gsg1l2b (gsg1 like 2b): located in, IEA

Further genes annotated to more specific terms (140):
abhd17aa, abhd17ab, abhd17c, adam22, add1, add2, add3b, adgrb1a, als2a, arhgap32a, arhgap32b, arhgap33, arhgap44a, arhgef9a, arhgef9b, bcr, cacna1c, cacng2b, cacng3b, cacng4b, cacng5a, cacng7a, cacng8a, cacng8b, camk1a,
camk2b1, camk2b2, camk2d1, camk2d2, camk2g1, clstn1, clstn2a, clstn2b, clstn3, cpeb4a, dagla, dbnlb, dlg1a, dlg1b, dlg2, dlg4b, dlgap1a, dnajc6, dnm1b, dnm3a, dtnbp1a, eef2k, elfn1a, elfn1b, elfn2a,
erbin, gper1, gphna, gphnb, gria2a, gria3b, grid1a, grid1b, grid2, grik1a, grik1b, grik2, grik3, grik4, grik5, grik6, grin1a, grin1b, grin2aa, grin2bb, grin2ca, grin3a, grin3ba, grin3bb, grm1a,
grm1b, homer1b, homer2, inpp4aa, inpp4ab, insyn1, insyn2aa, insyn2ab, iqsec3a, iqsec3b, kalrna, kalrnb, klhl17, lrrc4.1, lrrc4.2, lrrc4ba, lrrc4bb, lrrc4cb, lrrc7, neto1l, neto2a, neto2b, neurl1aa, neurl1ab, nos1,
nptna, nsmfb, plppr4a, ppp1r9a, ppp1r9ala, ppp1r9alb, ppp1r9ba, prickle1b, prr7, ptena, ptenb, ptprda, rtn1b, rtn2a, rtn3, samd14, scrib, sh2d5, shank1, shank2a, shank2b, shank3a, shank3b, shisa7a, shisa7b,
shisa9a, shisa9b, si:ch211-132f19.7, si:ch211-251b21.1, si:ch211-264f5.8, si:dkey-206f10.1, sigmar1, slitrk1, slitrk3b, sorcs2, srgap2, tanc1a, tmem108, ube3b, zdhhc2

Identifier: GO:0032279
Synonyms: Gray's type I synapse
Parent terms: is a neuron to neuron synapse
Child terms with annotated genes: postsynaptic density (140)
